Factor: daf-16 (Forkhead box protein O)
Species: Caenorhabditis elegans
Database: ChIP-Atlas target genes
Method: ChIP-seq peaks within 1 kb of the transcription start site, averaged over public experiments; at most 1,000 genes are listed

Genes ranked by mean peak score (1000):
oga-1, aex-5, maa-1, C18D11.3, zip-1, F07H5.13, cdk-7, ipla-3, taf-3, taf-12, R05D7.2, hint-3, T10B11.6, hel-1, C26D10.4, lmp-1, cdgs-1, mif-3, F13G3.10, ivns-1, nxf-1, C15H11.11, R05D7.1, gldi-2, cyn-7,
bath-36, ntl-2.1, eor-2, hrpk-1, ego-2, Y53H1C.3, hsp-12.3, F38E11.9, C27C12.4, C27C12.1, fkb-2, Y59A8B.24, rbg-1, plp-2, unc-84, cpi-2, R01B10.3, xpo-1, uvs-1, dhs-30, sdc-1, iff-2, F54C9.14, gei-4, glit-1,
dnj-14, cblc-1, ZK546.2, ZK546.19, tag-294, Y54G11A.7, lea-1, ZK688.7, maph-1.1, F20D1.3, sop-2, wshc-2, wip-1, larp-1, tspo-1, Y71H2B.8, hrpf-1, pld-1, C04G6.2, let-99, hsb-1, ostb-1, akt-2, psd-1, atg-18,
dhs-9, C09B7.2, scav-3, Y49E10.21, epg-9, B0286.1, sur-5, lmn-1, rab-14, nipi-3, ife-3, B0348.10, wah-1, lin-49, eef-1A.2, rde-8, ZC477.3, Y71H2AM.3, mrpl-40, attf-3, F54C4.4, egg-5, ZC506.1, lec-1, F13C5.2,
T28B8.1, tex-2, T25G12.11, smg-8, cec-1, rbpl-1, K04B12.2, Y18D10A.4, pcm-1, lec-4, rme-8, mek-1, sod-3, C08A9.3, mtm-3, gpx-6, W09C5.12, sec-15, C28G1.2, bcmo-2, F53C3.1, mog-5, K11G12.6, fbxl-3, lin-9,
spc-1, aakg-4, gmeb-1, T28C6.8, F17E5.2, hil-1, F38B7.3, F38B7.17, hsp-25, ikke-1, R107.2, C18B12.4, C09H10.5, pfkb-1.2, hsp-70, tmed-10, prdx-2, epg-6, sym-4, mask-1, F09F7.6, F47B8.2, nhr-32, eif-3.J, daf-16,
gsy-1, Y56A3A.33, vig-1, malt-1, ceh-38, ZC443.3, C03A3.2, spat-3, osgn-1, mig-38, F40F11.3, hlh-30, F53C11.5, nurf-1, C16E9.2, rps-13, nfx-1, unc-14, try-10, ife-2, nhr-35, trf-2, C02F12.8, set-16, drr-2,
W09G10.9, F47D12.9, tos-1, mboa-7, git-1, skr-1, ugtp-1, sma-2, rpl-12, lin-54, tbc-14, Y43F8C.3, F17H10.1, ZC443.2, spt-16, rab-5, F40F4.7, gld-3, T07F8.4, F10E7.11, sto-4, K11D12.13, K02A6.3, pqn-39, drap-1,
Y111B2A.12, xbp-1, par-5, M117.3, gst-27, gst-26, C06B3.7, C06B3.6, pqn-59, T14B1.1, aagr-3, T26A8.4, pdtf-1, E01G4.3, sqrd-1, cbp-1, ZK632.11, ZK632.10, Y42H9AR.4, T24B8.3, C43G2.3, thoc-3, spd-2, F32H2.10, pck-1,
ttr-47, C26H9A.3, zip-2, tbc-11, pifk-1B, F55B12.10, sod-1, daf-19, dpsm-1, ZK858.6, ppm-1.A, pqn-51, dnj-22, K11D12.14, nlp-4, jtr-1, Y77E11A.7, lgg-2, nhr-85, idhg-2, C30F12.4, C30F12.3, lam-1, W03F8.4, usp-5,
nse-1, serp-1.1, alh-1, Y92H12BM.1, gar-2, wwp-1, icd-2, B0284.3, klp-6, F54F2.6, bet-2, yju-2, mvk-1, natc-1, abts-1, ttr-41, F39C12.1, ztf-7, W06H8.6, ftt-2, eat-16, thum-1, M01H9.3, miz-1, nhr-48,
mnk-1, cav-2, micu-3, F59C6.18, C52B9.4, mai-2, srh-2, C35B8.3, phip-1, cids-2, hadb-1, aak-2, mgrn-1, tufm-2, exoc-7, aakb-2, Y47D3A.14, fbxa-13, Y22D7AR.2, cdk-11.2, mau-2, C55C3.8, lin-25, cmtr-1, ugt-61,
ZK1248.17, H41C03.3, imp-3, ife-4, pat-4, lin-59, fbp-1, attf-2, F09G2.2, srp-7, nhr-49, cyp-13A5, vdac-1, R05G6.5, hda-6, F41H10.4, cebp-1, snx-1, eco-1, F48F7.6, C53B7.6, memo-1, fic-1, lin-8, lido-13,
crh-1, Y47G7B.2, rpl-10a, Y71F9AL.9, tasp-1, rnf-113, K01G5.10, F41C3.7, sfxn-1.2, lir-3, trap-3, sec-61.B, nhx-5, tent-5, rpn-6.1, F57B9.1, nhr-178, scpl-3, sucl-1, ubc-25, cey-1, phaf-1, ttc-4, cdc-14, C17G10.13,
C17G10.1, mdt-27, vhp-1, met-1, C43E11.12, vps-25, Y39G8B.2, M60.4, set-4, tram-1, C24F3.2, D2030.2, dnj-13, F54D5.9, sms-2, sptf-3, mlcd-1, gcc-1, unc-73, F15G9.5, puf-9, atat-2, Y57G11C.5, panl-2, F31E3.12,
pyk-1, egl-30, C53H9.4, knl-2, ZK742.4, kin-29, nbet-1, Y59E9AL.36, lgl-1, cyp-33C8, gcy-28, frm-5.2, gcl-1, sax-7, mrpl-13, ZK822.10, mob-2, K02C4.2, hgap-1, str-267, str-154, F56A4.3, dhhc-3, Y2H9A.4, enol-1,
F17C11.4, C06A6.2, H05C05.2, C36B1.9, ubql-1, pdi-3, D2005.4, D2005.3, mog-4, aman-2, F58H1.3, aqp-2, F58D5.5, phf-34, ced-5, dnbp-1, F01D4.5, trap-2, ile-2, Y53C12A.6, T22C1.11, cct-8, Y55F3AR.2, rab-10, Y73F8A.12,
immt-1, F59A3.7, memb-1, R02F2.1, Y73F8A.13, unc-112, dpy-22, slc-25A42, cfim-1, C09E7.7, trpp-9, top-2, npp-3, cnnm-2, R04E5.9, cst-1, ldp-1, allo-1, nhr-47, imp-2, enpl-1, dnj-19, mif-4, ipla-6, spe-15,
gcy-35, ins-39, K06A9.3, K06A9.2, epn-1, Y97E10AR.1, rha-1, ppm-2, mage-1, ddx-19, T07D4.5, eel-1, T02E1.2, mdh-1, eef-2, clsp-1, lfi-1, nra-3, tim-1, Y75B8A.23, tli-1, erd-2.1, dars-1, ctr-9, vps-13A,
din-1, snrp-40.1, cst-2, F08G12.3, C24A8.6, clec-126, ZK1321.4, hmg-4, T20B12.3, F56C9.10, tmbi-4, gob-1, wdr-23, nhr-56, lsm-6, ska-3, rps-12, C06G4.4, F02E9.5, mstr-1, F27D4.12, ZK816.3, F35A5.8, C14A11.9, sqd-1,
ucr-2.1, nmat-1, djr-1.2, edc-4, rps-28, ZC334.12, Y41D4B.4, suca-1, lmd-3, Y11D7A.10, clp-1, rad-50, prx-1, slfl-5, T04H1.13, cyp-14A4, tif-1A, rpl-19, rpl-3, mel-28, enu-3.2, F37C4.6, K07E3.4, F16B12.6, spcs-3,
K12H4.5, K12H4.3, C24H11.2, C24H11.1, sld-2, larp-5, sna-2, T13F2.6, asp-4, smp-1, samt-1, manf-1, acs-2, rps-10, rbx-2, pix-1, ncbp-1, mrps-28, tmem-39, ntl-3, zip-9, F17C11.26, aakg-5, algn-14, M02B7.2,
T04D3.5, disl-2, T24G10.2, ptps-1, atf-4, T04C10.11, B0272.3, nmat-2, lron-7, hsp-16.41, hsp-16.2, elo-1, nas-10, sec-61.G, ZC13.1, pkhm-2, R06B9.5, F32D8.7, F32D8.13, tag-353, cup-2, nta-1, anc-1, acdh-12, lig-4,
akap-17A, clk-2, C07H6.2, pck-2, chd-3, rbm-26, epc-1, B0336.12, F46H5.7, zfp-3, stau-1, sec-22, nhr-68, H12C20.7, C09G9.1, nduf-2.2, dlc-1, pole-3, Y39B6A.5, got-1.2, R08E3.3, eif-3.E, B0511.17, rps-20, ekl-4,
arr-1, F46G10.1, ipgm-1, atg-16.1, ZK285.2, T10C6.15, F45D11.15, tmem-131, smcr-8, arrd-14, pbrm-1, T28F4.4, mbk-1, gcy-33, cpr-9, lsd-1, dnj-20, F40A3.3, evl-14, dcn-1, xnd-1, ntl-11, madf-11, wdr-37, unc-60,
mel-32, clec-223, F53E2.2, C05D11.13, azin-1, tank-1, hrpr-1, chpf-1, ZK856.19, aqp-10, unc-16, rilp-1, mrpl-35, dnj-5, M01F1.4, znf-598, apm-3, spk-1, rheb-1, B0464.9, rpl-13, ceh-20, selt-1.1, lin-7, Y54G11A.9,
Y54G11A.17, elof-1, syp-2, plrg-1, cox-16, Y53G8B.2, CC8.2, C24G6.8, rom-4, sax-1, tmem-24, R11G1.2, R03D7.2, R12E2.13, rpms-1, T16G1.9, T16G1.18, F08G12.5, trap-1, dhhc-1, gst-10, F10E9.3, F11C1.7, tag-96, rpl-22,
let-70, klc-1, ify-1, atg-7, F15B9.10, nfya-1, C06B8.7, tre-1, dad-1, nhl-3, rpl-5, col-38, clp-4, rbm-39, atg-3, slcr-46.3, W09D10.5, T26G10.1, hmg-1.2, mek-5, C37A2.8, vab-10, R05D3.6, pqn-87, szy-2,
C04A11.5, sdha-1, mogs-1, alh-3, Y48C3A.20, F13H10.8, C36E6.2, F33E2.4, eif-3.I, abtm-1, C25H3.10, grld-1, cox-6C, cts-1, C48E7.1, Y19D10A.16, C55A1.7, C55A1.6, C01B4.6, rskd-1, VF13D12L.3, rpl-11.2, F27B3.6, mboa-2, F54A3.6,
C17C3.1, hars-1, T11G6.2, nifk-1, cnt-1, T04A8.8, T04A8.7, mce-1, lin-66, ech-1.2, Y4C6B.3, ndub-7, D2030.3, chmp-7, ubc-6, msa-1, aka-1, uggt-1, intk-1, rps-19, rpl-35A, hsr-9, farl-11, gdh-1, tir-1,
sdz-35, ZC239.6, rpl-31, rga-1, aars-1, eelo-2, sac-2, vps-13D, rsu-1, C33A11.2, nstp-8, nhr-184, R13A5.7, daf-14, C02B8.6, dpy-30, cbpl-1, rpl-15, Y62E10A.3, K11H12.8, K11H12.1, pdl-1, Y57G11C.8, R12C12.9, C34D10.5,
ubl-5, taap-1, cosa-1, Y71H2AM.11, hlh-11, gst-7, mdt-26, K02F3.2, cgp-1, nra-2, lin-53, ttr-16, sor-3, mtch-1, F43E2.1, lin-36, K02E10.6, K02E10.4, pde-12, rps-24, act-4, ttyh-1, sav-1, acly-1, ZK1098.3,
rpb-3, pas-4, egl-10, stl-1, sacm-1L, cpt-2, C08F8.9, rps-8, lro-1, seip-1, glr-6, dpl-1, F53B2.8, mrps-21, jmjd-1.2, chd-7, F29B9.11, ugt-50, clec-85, Y54G2A.40, T05A12.4, T05A12.3, F39E9.14, ccch-1, mtss-1,
mig-22, T22B7.7, dlk-1, nog-1, T07A9.15, F22B8.7, nhr-256, F45D3.4, Y55B1AR.2, W07E11.1, C06B8.3, nhr-57, rps-16, mut-15, fib-1, cyp-33A1, mboa-3, F54B11.11, C17H11.2, mig-5, cyp-33C7, cyp-33C6, cct-1, bath-38, Y45G12C.16,
F52H3.11, C13B7.6, R10E4.9, nhr-78, rpm-1, lsy-2, gpdh-3, C18D11.1, pkg-2, dpy-27, ubc-14, gpi-1, cyn-4, copz-1, rpn-3, mdt-6, hsp-110, gpap-1, scpr-1, Y57E12AL.6, Y57E12AL.1, czw-1, F20D12.12, kin-4, taf-8,
T27A8.7, seld-1, ins-13, gfi-3, M163.8, M163.11, pygl-1, tub-2, rps-3A, mrps-7, ifet-1, Y71G12A.5, Y57G11C.3, snrp-3, gut-2, eif-3.C, eea-1, vha-15, sma-3, lbp-9, F45F2.10, pde-6, fkh-7, Y95B8A.6, snr-7,
lrk-1, Y71F9B.6, sorf-1, rtfo-1, clc-3, K09G1.1, epg-7, lin-46, R186.8, R186.3, C15C6.3, pkc-3, saeg-2, marc-4, rpn-9, dip-2, T06D8.9, F28H6.6, nnt-1, clec-9, F45D11.14, ubq-1, Y80D4G.2, prcc-1, nhr-228,
cup-14, Y8A9A.2, F13E6.1, C53D6.6, C39E9.12, rbr-2, clu-1, prp-40, decr-1.1, gly-20, fbxl-1, rad-54.L2, pigm-1, T01C8.2, C27B7.2, B0491.6, slc-46A, cka-1, C28D4.10, zip-4, ubxn-2, nol-58, mif-1, hsp-3, C15H9.5,
acr-17, F53E10.1, lec-3, hut-1, F11C3.1, tomm-70, tbc-9, mtl-1, scc-3, rpl-36A, pat-6, nuo-1, nbs-1, abcf-1, C09H10.4, cct-3, cpz-1, drr-1, ubxn-3, sec-24.1, W01A11.1, D2021.4, yop-1, mrpl-15, npp-14,
cel-1, R03H10.1, C29H12.2, dim-1, ZK1290.5, F42F12.14, F42F12.11, nfm-1, ttr-25, ttr-24, pry-1, acs-4, F28C10.3, B0546.4, T05C7.9, idhb-1, cri-1, asb-2, lgg-1, F10D7.5, mmcm-1, madd-3, sre-47, dpy-23, cox-4
